# positive regulation of T cell apoptotic process

Organism: Gallus gallus
Source: Gene Ontology annotations
Aspect: biological process
Evidence codes: IEA electronic annotation

Any process that activates or increases the frequency, rate or extent of T cell death by apoptotic process.

Genes annotated directly (1):
- PRELID1 (PRELI domain containing 1): involved in, IEA

Identifier: GO:0070234
Synonyms: positive regulation of programmed cell death of T cells by apoptosis; positive regulation of T lymphocyte apoptosis; positive regulation of T-cell apoptosis; positive regulation of T-lymphocyte apoptosis; up regulation of T cell apoptosis; up-regulation of T cell apoptosis
Parent terms: is a positive regulation of lymphocyte apoptotic process; is a regulation of T cell apoptotic process
Regulates: positively regulates T cell apoptotic process
